fructose transmembrane transporter activity
Bos taurus, Gene Ontology annotations

Enables the transfer of fructose from one side of a membrane to the other. Fructose exists in a open chain form or as a ring compound. D-fructose is the sweetest of the sugars and is found free in a large number of fruits and honey.

Identifier: GO:0005353
Synonyms: fructose permease activity; fructose porter activity
Parent terms: is a hexose transmembrane transporter activity
Child terms with annotated genes: fructose:sodium symporter activity (1)
Aspect: molecular function
Evidence codes: IBA biological aspect of ancestor; IEA electronic annotation; ISS sequence or structural similarity

Genes annotated directly (5):
- SLC2A2 (solute carrier family 2 member 2): enables, ISS
- SLC2A11 (solute carrier family 2 member 11): enables, IEA
- SLC2A8 (solute carrier family 2 member 8): enables, IEA; ISS
- SLC2A5 (solute carrier family 2 (facilitated glucose/fructose transporter), member 5): enables, IEA; ISS; IBA
- SLC2A9 (solute carrier family 2 member 9): enables, IEA

Shown not to apply (1):
- SLC2A3 (solute carrier family 2 member 3): enables, ISS

Further genes annotated to more specific terms (1):
SLC5A10
